Organism: Homo sapiens
Source: Enrichr library huMAP
Set type: proteins that physically interact with the named protein or belong to its complex
Resource: http://proteincomplexes.org/

Genes (46):
RPL3 RPL26L1 RPL27A RPL27 RPS25 EEF1A1 RPL21 RPL23A HSP90AB1 RPL11 RPS3 PES1 NSUN2 RPL35A G3BP1 RPS4X RPS27 NAP1L1 RPL22 RPS15A SRP14 FAU RPS27A RPL34 RPL39
YBX1 SLC25A5 RPL6 RPL10A RPS20 RPL14 RPS14 RPL30 RPS3A RPL7 HNRNPU RPS9 RPS8 SSB RPL13 RPS5 TUFM RPS7 EBNA1BP2 RPLP2 RPL10

Gene set: RPL12
